positive regulation of apoptotic process
Aspergillus nidulans FGSC A4, Gene Ontology annotations

Any process that activates or increases the frequency, rate or extent of cell death by apoptotic process.

Identifier: GO:0043065
Synonyms: up regulation of apoptosis; up-regulation of apoptosis; upregulation of apoptosis
Parent terms: is a regulation of apoptotic process; is a positive regulation of programmed cell death
Regulates: positively regulates apoptotic process
Aspect: biological process
Evidence codes: IBA biological aspect of ancestor; IEA electronic annotation

Genes annotated directly (1):
- ste20: involved in, IEA

Genes annotated directly: involved in, IBA (4):
ANIA_00394, ANIA_00403, ANIA_08525, ANIA_09315
